pseudohypoparathyroidism type 1C
Homo sapiens, GenCC gene-disease validity submissions

Identifier: MONDO:0012911

Genes (1):
- GNAS (GNAS complex locus): strong (autosomal dominant, Genomics England PanelApp); supportive (autosomal dominant, Orphanet)
